Organism: Homo sapiens
Source: Harmonizome dataset HMDB Metabolites of Enzymes
Set type: metabolite
Association: protein-metabolite associations by manual literature curation
Measurement: association by literature curation

Genes (34):
- APOA1 (apolipoprotein A1)
- APOA4 (apolipoprotein A4)
- APOA5 (apolipoprotein A5)
- APOB (apolipoprotein B)
- APOC3 (apolipoprotein C3)
- APOE (apolipoprotein E)
- CD36 (CD36 molecule (CD36 blood group))
- CEL (carboxyl ester lipase)
- CES1 (carboxylesterase 1)
- CETP (cholesteryl ester transfer protein)
- CPT1A (carnitine palmitoyltransferase 1A)
- CPT1B (carnitine palmitoyltransferase 1B)
- CPT2 (carnitine palmitoyltransferase 2)
- DGAT1 (diacylglycerol O-acyltransferase 1)
- DGAT2 (diacylglycerol O-acyltransferase 2)
- LIPA (lipase A, lysosomal acid type)
- LIPC (lipase C, hepatic type)
- LIPE (lipase E, hormone sensitive type)
- LIPF (lipase F, gastric type)
- LIPG (lipase G, endothelial type)
- LPL (lipoprotein lipase)
- MGLL (monoglyceride lipase)
- MOGAT1 (monoacylglycerol O-acyltransferase 1)
- MOGAT2 (monoacylglycerol O-acyltransferase 2)
- MOGAT3 (monoacylglycerol O-acyltransferase 3)
- MTTP (microsomal triglyceride transfer protein)
- P4HB (prolyl 4-hydroxylase subunit beta)
- PLB1 (phospholipase B1)
- PNLIP (pancreatic lipase)
- PNLIPRP1 (pancreatic lipase related protein 1)
- PNLIPRP2 (pancreatic lipase related protein 2 (gene/pseudogene))
- PNPLA3 (patatin like domain 3, 1-acylglycerol-3-phosphate O-acyltransferase)
- PNPLA4 (patatin like domain 4, phospholipase and triacylglycerol lipase)
- SLC27A1 (solute carrier family 27 member 1)

Gene list: TG(15:0/18:3(6Z,9Z,12Z)/18:4(6Z,9Z,12Z,15Z))
Link: http://www.hmdb.ca/metabolites/HMDB43447
